microRNA set: Colorectal Neoplasms
Species: Homo sapiens
Database: miEAA, miRWalk Diseases mature

microRNAs (31):
- hsa-let-7a-5p
- hsa-miR-135a-5p
- hsa-miR-135b-5p
- hsa-miR-137-3p
- hsa-miR-141-3p
- hsa-miR-143-3p
- hsa-miR-145-5p
- hsa-miR-148a-3p
- hsa-miR-148b-3p
- hsa-miR-149-5p
- hsa-miR-17-5p
- hsa-miR-181c-5p
- hsa-miR-186-5p
- hsa-miR-195-5p
- hsa-miR-196a-5p
- hsa-miR-21-5p
- hsa-miR-216b-5p
- hsa-miR-221-3p
- hsa-miR-24-3p
- hsa-miR-26b-5p
- hsa-miR-320a-3p
- hsa-miR-337-3p
- hsa-miR-362-3p
- hsa-miR-451a
- hsa-miR-491-3p
- hsa-miR-491-5p
- hsa-miR-499a-5p
- hsa-miR-499b-5p
- hsa-miR-675-5p
- hsa-miR-760
- hsa-miR-9-5p
